keratinocyte proliferation
Homo sapiens, Harmonizome dataset GO Biological Process Annotations 2023

The multiplication or reproduction of keratinocytes, resulting in the expansion of a cell population. Keratinocytes are epidermal cells which synthesize keratin and undergo a characteristic change as they move upward from the basal layers of the epidermis to the cornified (horny) layer of the skin. (Gene Ontology, GO_0043616)

Link: http://amigo.geneontology.org/amigo/term/GO_0043616
Set type: biological process
Association: gene-biological process associations from curated gene annotations
Measurement: association by literature curation

Genes (7):
CDH13, KRT2, KLK8, WNT16, FERMT1, SDR16C5, EREG
